Organism: Saccharomyces cerevisiae S288C
Source: Gene Ontology annotations
Aspect: biological process
Evidence codes: IBA biological aspect of ancestor; IGI genetic interaction; IMP mutant phenotype

Genes annotated directly (6):
- AIR1 (TRAMP complex RNA-binding subunit): involved in, IGI with AIR2 PMID:17410208; IGI with MFT1 PMID:17410208; IBA
- AIR2 (TRAMP complex RNA-binding subunit): involved in, IGI with AIR1 PMID:17410208; IGI with MFT1 PMID:17410208; IBA
- DIS3 (exosome catalytic subunit DIS3): involved in, IBA
- MPP6 (Mpp6p): involved in, IGI with RNA14 PMID:18591258
- MTR4 (ATP-dependent RNA helicase MTR4): involved in, IMP PMID:17410208
- PAP2 (non-canonical poly(A) polymerase PAP2): involved in, IGI with SUB2 PMID:17410208; IGI with HPR1 PMID:17410208; IGI with MFT1 PMID:17410208

GO term: nuclear mRNA surveillance of mRNA 3'-end processing
The set of processes involved in identifying and degrading mRNAs with incorrectly formed 3'-ends within the nucleus.
Identifier: GO:0071031
Synonyms: nuclear mRNA catabolic process of mRNA with aberrant 3'-ends; nuclear mRNA quality control of mRNAs with aberrant 3'-ends
Parent terms: is a nuclear mRNA surveillance
